GO term: regulation of retinal cell programmed cell death
Species: Danio rerio
Database: Gene Ontology annotations
Description: Any process that modulates the frequency, rate or extent of programmed cell death that occurs in the retina.
Identifier: GO:0046668
Synonyms: regulation of retinal programmed cell death
Parent terms: is a regulation of programmed cell death; is a regulation of developmental process
Regulates: regulates retinal cell programmed cell death
Child terms with annotated genes: negative regulation of retinal cell programmed cell death (1)
Aspect: biological process
Evidence codes: IMP mutant phenotype

Genes annotated directly (1):
- cep290 (centrosomal protein 290): acts upstream of or within, IMP PMID:35692607

Further genes annotated to more specific terms (1):
crx
